Organism: Homo sapiens
Source: Harmonizome dataset GeneSigDB Published Gene Signatures
Set type: PubMedID
Association: gene-PubMedID associations by PubMedID of publication reporting gene signature
Measurement: association by data aggregation

Genes (44):
ACTR5, AIFM2, AP2M1, ARHGAP17, ARHGAP25, ATCAY, BCOR, BMP10, BRSK2, CA4, CAB39L, CALML4, CAPZA1, CDYL2, CLASP2, COL4A4, CRTAC1, DEK, EFNB3, FCGBP, GATA4, GCG, GUCA2A, HAO2, IAPP,
INS, LGALS4, MAPRE2, MUC13, MUC2, OPRD1, PCDH17, PLXDC1, RAB27B, REG4, RETNLB, RGMB, SLC26A3, SOSTDC1, STAM, TFF3, UPK1B, WDR18, XIST

Set: 18218118-Table2
Study: PMID:18218118
Link: http://genesigdb.org/genesigdb/signaturedetail.jsp?signatureId=18218118-Table2
